GO term: cellular response to arsenic-containing substance
Species: Escherichia coli K-12
Database: Gene Ontology annotations
Description: Any process that results in a change in state or activity of a cell (in terms of movement, secretion, enzyme production, gene expression, etc.) as a result of an arsenic stimulus from compounds containing arsenic, including arsenates, arsenites, and arsenides.
Identifier: GO:0071243
Synonyms: cellular response to arsenic
Parent terms: is a response to arsenic-containing substance; is a cellular response to chemical stimulus
Aspect: biological process
Evidence codes: IMP mutant phenotype

Genes annotated directly (1):
- gshA (glutamate--cysteine ligase): acts upstream of or within, IMP PMID:9439611
